Clostridium sporogenes ATCC 15579: curated Gene Ontology annotations
Source: UniProt-GOA
Evidence codes: EXP inferred from experiment; IDA direct assay

L-tryptophan catabolic process (biological process, GO:0006569)
- acdA (3-(aryl)acrylate reductase): involved in, IDA PMID:29168502

obsolete L-tryptophan metabolic process (biological process, GO:0006568)
- CLOSPO_02083 (Tryptophan decarboxylase): involved in, IDA PMID:25263219

(2R)-hydroxyphenylpyruvate reductase [NAD(P)H] activity (molecular function, GO:0047995)
- fldH (Aromatic 2-oxoacid reductase): enables, EXP PMID:29168502; enables, EXP PMID:4384683

L-tryptophan decarboxylase activity (molecular function, GO:0036469)
- CLOSPO_02083: enables, IDA (part of obsolete L-tryptophan metabolic process; has input L-tryptophan zwitterion; has output tryptaminium) PMID:25263219

indolelactate dehydrogenase (NAD+) activity (molecular function, GO:0047722)
- fldH: enables, EXP PMID:29168502; enables, EXP PMID:4384683

oxidoreductase activity, acting on the CH-CH group of donors (molecular function, GO:0016627)
- acdA: enables, IDA (part of L-tryptophan catabolic process; has input (E)-3-(indol-3-yl)acrylate(1-); has output 3-(1H-indol-3-yl)propanoate) PMID:29168502

phenyllactate dehydrogenase (NAD+) activity (molecular function, GO:0097256)
- fldH: enables, EXP PMID:4384683; enables, EXP PMID:29168502

exosporium (cellular component, GO:0043592)
- csxA (Exosporium protein A): located in, IDA PMID:27375261
- csxB (Exosporium protein B): located in, IDA PMID:27375261
- csxC (Exosporium protein C): located in, IDA PMID:27375261

spore wall (cellular component, GO:0031160)
- csxA: located in, EXP PMID:27375261
- csxB: located in, EXP PMID:27375261
- csxC: located in, EXP PMID:27375261
